# gonad (part 2 of 2)

Organism: Homo sapiens
Source: Harmonizome dataset TISSUES Curated Tissue Protein Expression Evidence Scores
Set type: tissue
Association: protein-tissue associations by integrating evidence from manual literature curation
Measurement: association by literature curation

A reproductive gland (as an ovary or testis) that produces gametes. (BRENDA Tissue and Enzyme Source Ontology, BTO_0000534)

Genes, continued:
NCOA4 NCOA6 NCOA7 NCSTN NDC1 NDE1 NDN NDRG3 NDUFAF3 NECAP1 NECAP2 NEDD1 NEDD4 NEDD4L NEFH NEGR1 NEIL1 NEIL2 NEK10 NEK2 NEK5 NEK8 NELFA NELFCD NELFE
NEMP2 NEU3 NEURL4 NFASC NFATC4 NFRKB NFS1 NFX1 NFXL1 NFYA NGRN NHERF2 NHLRC3 NHS NIBAN1 NIBAN2 NICN1 NID1 NINL NIPBL NISCH NIT2 NKAP NKIRAS2 NLRC4
NLRP2 NLRP4 NME5 NME9 NMRK2 NMUR1 NOC3L NOMO2 NOP53 NOS1 NOSTRIN NOTO NOX5 NOXO1 NOXRED1 NPAT NPEPL1 NPFF NPHP4 NPL NPM1 NPNT NPY1R NR2C1 NR2C2
NR4A2 NR6A1 NRBP2 NRDC NRM NRXN3 NSD3 NSG1 NSMCE3 NSRP1 NSUN4 NSUN7 NT5C1B NT5C3B NT5DC1 NT5DC2 NTMT1 NTRK1 NUB1 NUBP2 NUBPL NUDCD2 NUDT9 NUF2 NUMB
NUP107 NUP153 NUP155 NUP160 NUP210 NUP210L NUP214 NUP35 NUP42 NUP43 NUP54 NUP58 NUP62 NUP85 NUP98 NUS1 NUTM1 NXF2 NXF2B NXF3 NXN NXT2 OBI1 ODAD1 ODAD2
ODAD4 ODAPH ODC1 ODF2 OGFOD1 OGFRL1 OGN OLA1 OLFML2B OLFML3 OOSP2 OPA3 OPALIN OPLAH OPTN OR10A3 OR10A4 OR10AD1 OR10C1 OR10J1 OR10J5 OR10S1 OR11A1 OR12D1 OR12D3
OR13A1 OR13C5 OR1C1 OR1E1 OR1J2 OR1J4 OR1K1 OR1Q1 OR2A5 OR2AG1 OR2AT4 OR2B6 OR2H1 OR2J3 OR2J4P OR2L2 OR2L3 OR2M3 OR2M4 OR2T2 OR2Z1 OR4C13 OR4D1 OR4D5 OR4F6
OR4K1 OR4M1 OR4M2 OR51G1 OR51S1 OR52D1 OR52E8 OR52H1 OR52I2 OR52K1 OR52N5 OR56A4 OR5A1 OR5A2 OR5B2 OR5C1 OR5H1 OR5H14 OR5K1 OR5L2 OR5T2 OR5V1 OR6B1 OR6F1 OR6K2
OR6Q1 OR6V1 OR6X1 OR7A5 OR7C1 OR7D4 OR8B8 OR8D2 OR8G1 OR8G2P OR8J1 OR8K1 OR9A2 OR9A4 OR9K2 ORAI2 ORC3 ORC6 ORMDL3 OSBP2 OSBPL6 OSCAR OSCP1 OSER1 OSGIN2
OSTM1 OTOA OTOG OTUD4 OTUD6A OTUD7B OVGP1 OXCT2 P2RY14 P3H1 P3H2 P4HA3 PAAF1 PABPC3 PABPC5 PACC1 PACRG PACSIN2 PAFAH1B2 PAIP2 PAK4 PALB2 PALD1 PALS2 PAN2
PANK2 PAOX PAPLN PAPOLA PAPOLB PAQR3 PAQR4 PAQR7 PARD3 PARG PARN PARP11 PARP12 PARP14 PARP6 PARPBP PARVG PASD1 PASK PAXBP1 PAXIP1 PBK PBRM1 PBX3 PBX4
PCDH20 PCDHA8 PCDHB7 PCDHB8 PCDHGA10 PCDHGA12 PCF11 PCGF5 PCGF6 PCID2 PCIF1 PCM1 PCNP PCNX4 PCP2 PCSK4 PCSK9 PCYOX1L PCYT2 PDCD6IP PDE1B PDE4D PDE8A PDE8B PDE9A
PDGFB PDGFC PDGFD PDHA2 PDIK1L PDILT PDK3 PDP1 PDP2 PDPR PDSS2 PDXDC1 PDXK PDZD8 PDZRN3 PEG10 PELI1 PELI2 PELO PELP1 PEMT PEX11B PEX11G PEX12 PEX19
PEX5 PFKFB3 PFKFB4 PFN4 PGAP1 PGAP2 PGAP4 PGK1 PGK2 PGLYRP2 PGM3 PGRMC2 PHACTR4 PHB1 PHC2 PHC3 PHF13 PHF21A PHF7 PHF8 PHLDB2 PHLDB3 PHTF2 PIAS2 PIDD1
PIF1 PIGB PIGF PIGG PIGL PIGN PIGO PIGP PIGT PIGZ PIK3C3 PILRB PIM2 PIP4K2C PIP4P1 PIP5K1B PITPNA PITPNB PITRM1 PIWIL1 PIWIL2 PIWIL4 PKD1L1 PKD1L2 PKD1L3
PKD2L1 PKD2L2 PKDREJ PKMYT1 PLA1A PLA2G15 PLA2G6 PLAA PLAAT2 PLAAT3 PLAAT4 PLAAT5 PLAC9 PLAGL2 PLAT PLBD2 PLCB1 PLCB2 PLCE1 PLCG1 PLCH1 PLCL2 PLD1 PLEKHA1 PLEKHA5
PLEKHB2 PLEKHG4 PLEKHG5 PLEKHH3 PLEKHM2 PLGRKT PLK4 PLPP5 PLPP6 PLPP7 PLPPR5 PLS1 PLSCR2 PLSCR4 PLXDC1 PLXNA4 PM20D2 PMFBP1 PMP2 PNLDC1 PNMA1 PNMA3 PNMT PNPLA3 PNPLA6
PNPLA8 PNPO PNPT1 POC1A POC1B POC5 PODN POFUT2 POFUT4 POGLUT3 POGZ POLB POLG POLK POLL POLR1A POLR1B POLR1G POLR2A POLR3B POLR3E POM121 POMT1 POMT2 PON2
POPDC1 POT1 POU2F1 POU2F3 POU4F2 PP2D1 PPEF1 PPFIBP2 PPIL6 PPIP5K1 PPM1A PPM1E PPM1J PPM1K PPM1N PPP1R11 PPP1R12A PPP1R12C PPP1R13L PPP1R18 PPP1R2 PPP1R35 PPP1R36 PPP1R42 PPP2R1B
PPP2R2C PPP2R2D PPP2R5A PPP2R5C PPP2R5E PPP3CB PPP3CC PPP3R1 PPP3R2 PPP6R1 PPP6R2 PPP6R3 PPT1 PRAME PRDM4 PRDM9 PRDX6 PREPL PREX2 PRKAA1 PRKACA PRKACB PRKACG PRKAG1 PRKAR1A
PRKAR1B PRKAR2A PRKAR2B PRKCH PRKCI PRKCZ PRKD1 PRKD3 PRKG1 PRKN PRKRA PRL PRM1 PRM2 PRMT2IP PRMT5 PRMT6 PRND PRNT PROCA1 PROK1 PROK2 PROKR1 PROKR2 PRORP
PRPF31 PRPF38B PRPF40B PRPF6 PRPF8 PRPS1L1 PRPS2 PRR7 PRRC1 PRRC2C PRRT2 PRSS12 PRSS37 PRSS38 PRSS50 PRSS54 PRSS58 PRUNE1 PRXL2B PSAPL1 PSEN2 PSG3 PSIP1 PSMA3 PSMA5
PSMA6 PSMA8 PSMD1 PSMD12 PSMD14 PSMD2 PSMD5 PSMD6 PSMD8 PSTPIP2 PTBP3 PTCHD1 PTCHD3 PTGDS PTGES3 PTGR3 PTK2B PTK7 PTP4A1 PTP4A2 PTPA PTPDC1 PTPN12 PTPN2 PTPN3
PTRH2 PTTG1 PUDP PUF60 PUS1 PUS7L PWWP3B PXDNL PXN PXT1 PXYLP1 QSOX2 QTRT2 R3HDM2 RAB11FIP3 RAB11FIP4 RAB11FIP5 RAB18 RAB28 RAB2B RAB33B RAB3GAP1 RAB3GAP2 RAB40C RAB43
RAB5B RAB5C RAB6A RABEP1 RABL3 RAD1 RAD17 RAD21 RAD23A RAD23B RAD50 RAD51 RAD52 RAD54L RAD9A RAD9B RADIL RAE1 RAG1 RAG2 RAI1 RAI14 RALGAPB RALGPS2 RALY
RAN RANBP17 RANBP3 RANBP3L RANBP9 RAP1B RAP2C RAPGEF4 RARS2 RASA1 RASA3 RASD1 RASGEF1B RASGEF1C RASGRP1 RASL10B RASSF8 RB1 RBAK RBBP5 RBBP8 RBBP8NL RBL1 RBL2 RBM10
RBM15 RBM17 RBM19 RBM26 RBM28 RBM33 RBM34 RBM4 RBM46 RBM48 RBM5 RBM7 RBM8A RBMX RBMXL1 RBMXL2 RBMXL3 RBMY1A1 RBMY1D RBMY1F RBMY1J RBPJ RBSN RBX1 RC3H1
RCAN3 RCBTB1 RCBTB2 RCC1 RCC1L RCL1 RCOR3 RDH13 REC114 REC8 RECQL4 RECQL5 REEP1 REEP6 REG3G REP15 REST RETREG2 RETSAT REV1 REV3L REXO4 RFC1 RFC4 RFESD
RFFL RFWD3 RFX1 RFX2 RFX3 RFX4 RFX5 RFX6 RFX7 RFXAP RGL2 RGL4 RGMA RGPD1 RGPD2 RGPD5 RGPD6 RGS11 RGS19 RGS22 RGS3 RGS7 RHBDD1 RHBDL2 RHEB
RHEBL1 RHOBTB1 RHOT1 RHOXF1 RHOXF2 RHPN2 RIC1 RIC8A RIC8B RIF1 RIGI RILP RIMKLB RINT1 RIPOR1 RIPPLY3 RITA1 RLIG1 RLIM RMDN2 RMDN3 RMI1 RMI2 RMND1 RMP64
RNASE1 RNASE11 RNASEH2B RNF113B RNF114 RNF121 RNF122 RNF123 RNF125 RNF133 RNF138 RNF144B RNF145 RNF146 RNF148 RNF149 RNF168 RNF17 RNF182 RNF185 RNF19A RNF20 RNF207 RNF212 RNF217
RNF32 RNF38 RNF39 RNF4 RNF40 RNF43 RNF44 RNF6 RNFT1 RNFT2 RNH1 RNPC3 RO60 ROPN1 ROPN1B ROPN1L RORA RPAP1 RPF1 RPGRIP1L RPL10L RPL13AP3 RPL15 RPL17 RPL21
RPL22L1 RPL26 RPL3 RPL36A RPL37A RPP38 RPRD1A RPRD2 RPS10 RPS12 RPS20 RPS23 RPS3 RPS6 RPS6KA1 RPS6KC1 RPS6KL1 RPTOR RRP1 RRP15 RRP1B RRP9 RSBN1 RSPH1 RSPH4A
RSPH6A RSPH9 RSPO2 RTCB RTEL1 RTKN2 RTN4 RTTN RUFY3 RUNDC3A RUVBL2 RXFP4 S100Z S1PR3 SACK1H SACM1L SAMD9 SAP130 SARS1 SASH3 SATL1 SAXO4 SAXO6 SAYSD1 SBNO1
SBNO2 SCAF4 SCAF8 SCAMP5 SCAND2P SCAND3 SCAP SCAPER SCARF1 SCEL SCLY SCML2 SCML4 SCNN1B SCNN1D SCUBE3 SCYL1 SCYL2 SCYL3 SDC2 SDCCAG8 SDF2L1 SDF4 SDK2 SEC13
SEC14L1 SEC16A SEC16B SEC23A SEC31A SEC31B SEC61A1 SEC61A2 SEC63 SECISBP2 SECISBP2L SEL1L2 SELENBP1 SELENOW SEMA3C SEMA3D SENP1 SENP2 SENP5 SENP6 SEPSECS SEPTIN10 SEPTIN11 SEPTIN12 SEPTIN14
SEPTIN2 SEPTIN4 SEPTIN6 SEPTIN9 SERAC1 SERBP1 SERF2 SERHL2 SERINC1 SERP1 SERPINA5 SERPINB6 SERPINB9 SERPINE2 SERPINH1 SESN2 SET SETD2 SETD3 SETD4 SETD9 SETDB2 SETX SF3B2 SF3B3
SF3B4 SFI1 SFMBT1 SFRP4 SFXN1 SGCE SGMS1 SGMS2 SGO2 SGPL1 SGSH SGSM2 SH2B1 SH2D3C SH3D19 SH3RF2 SH3YL1 SHARPIN SHB SHBG SHC4 SHCBP1 SHISA2 SHISA5 SHMT1
SHOC2 SHQ1 SHTN1 SIAE SIAH1 SIGLECL1 SIK1 SIK3 SIMC1 SIN3A SIPA1L2 SIRAL2 SIRPD SIRT1 SIRT2 SIRT3 SIRT4 SIRT5 SIRT6 SIRT7 SKA2 SKA3 SKAP2 SKIDA1 SLAMF1
SLC10A1 SLC10A6 SLC10A7 SLC12A4 SLC12A6 SLC12A7 SLC14A2 SLC16A1 SLC16A10 SLC16A7 SLC16A9 SLC19A1 SLC19A2 SLC1A6 SLC22A14 SLC22A16 SLC24A4 SLC25A1 SLC25A2 SLC25A24 SLC25A25 SLC25A29 SLC25A30 SLC25A31 SLC25A32
SLC25A33 SLC25A35 SLC25A36 SLC25A39 SLC26A9 SLC27A3 SLC29A4 SLC2A14 SLC2A4RG SLC2A6 SLC2A8 SLC30A3 SLC30A4 SLC30A5 SLC30A6 SLC30A9 SLC31A1 SLC35A5 SLC35B4 SLC35E1 SLC35F2 SLC36A1 SLC36A2 SLC36A3 SLC38A1
SLC38A12 SLC38A2 SLC38A7 SLC38A9 SLC39A10 SLC39A13 SLC39A6 SLC40A1 SLC41A1 SLC41A2 SLC41A3 SLC44A2 SLC44A5 SLC45A4 SLC46A2 SLC46A3 SLC4A10 SLC4A3 SLC4A9 SLC60A2 SLC61A1 SLC66A2 SLC66A3 SLC6A16 SLC6A2
SLC6A8 SLC7A3 SLC7A7 SLC8A2 SLC9B1 SLC9B2 SLC9C1 SLC9C2 SLCO1A2 SLCO3A1 SLCO6A1 SLF1 SLF2 SLFNL1 SLIT3 SLK SLTM SMAP1 SMARCA5 SMARCAD1 SMARCAL1 SMARCC1 SMARCE1 SMC1B SMC2
SMC4 SMC6 SMCHD1 SMCP SMG5 SMG6 SMG7 SMG8 SMG9 SMIM15 SMIM20 SMNDC1 SMOC2 SMPD1 SMPD4 SMURF1 SMYD2 SMYD3 SNAI1 SNAP23 SNAP91 SNAPC2 SNAPC3 SNCAIP SNIP1
SNN SNORA29 SNORD118 SNRNP27 SNRNP48 SNRNP70 SNTA1 SNW1 SNX1 SNX10 SNX11 SNX14 SNX17 SNX31 SOCS5 SOD2 SOFU1 SOHLH1 SOHLH2 SOS1 SOSTDC1 SOX30 SOX5 SOX6 SOX9
SP1 SP140L SPA17 SPACA1 SPACA3 SPACA4 SPACA5 SPACA5B SPACA7 SPACA9 SPACDR SPAG1 SPAG11A SPAG11B SPAG16 SPAG17 SPAG5 SPAG6 SPAG8 SPAG9 SPAM1 SPANXA1 SPANXA2 SPANXB1 SPANXD
SPATA16 SPATA17 SPATA18 SPATA19 SPATA2 SPATA20 SPATA21 SPATA22 SPATA31A3 SPATA31A7 SPATA31D1 SPATA31E1 SPATA31F1 SPATA31H1 SPATA32 SPATA33 SPATA4 SPATA6 SPATA7 SPATA9 SPATC1 SPATS2 SPCS2 SPECC1 SPEF1
SPEF2 SPEM2 SPEN SPG11 SPHK1 SPINK2 SPIRE1 SPMAP2 SPMIP6 SPMIP9 SPO11 SPOCD1 SPOCK1 SPOUT1 SPPL2A SPPL2B SPPL2C SPPL3 SPRTN SPSB3 SPZ1 SRBD1 SRCAP SREK1 SRP19
SRPK3 SRRM1 SRRM2 SRRT SRSF1 SRSF12 SRSF2 SRSF5 SS18L1 SSMEM1 SSNA1 SSPN SSR1 SSR2 SSU72 SSUH2 SSX2 SSX2B SSX2IP SSX3 ST13 ST7 ST7L ST8SIA1 ST8SIA5
ST8SIA6 STAG3 STAG3L1 STAG3L2 STAG3L3 STAM2 STARD5 STARD9 STAT1 STAT4 STIP1 STK10 STK25 STK31 STK33 STK36 STK39 STK40 STKLD1 STMN1 STOML1 STON1 STON1-GTF2A1L STPG1 STRA6
STRBP STRN4 STX2 STX4 STXBP3 SUCLA2 SUCLG2 SUCO SUFU SUGP1 SUGP2 SULF1 SULT4A1 SUMF1 SUMO2 SUN1 SUN3 SUN5 SUPT16H SUPT20H SUPT3H SUPT4H1 SUPT6H SUPV3L1 SUSD3
SUV39H2 SV2A SV2B SYCE1 SYCE2 SYCE3 SYCP1 SYCP2 SYCP2L SYCP3 SYNE1 SYNE2 SYNJ2 SYPL1 SYPL2 SYT6 SYT8 SYTL2 SZT2 TAB2 TAC1 TACC1 TACC2 TADA2A TADA3
TAF11 TAF15 TAF1L TAF5 TAF6L TAF7L TAF8 TAF9 TANGO6 TAOK2 TAPT1 TARDBP TARM1 TARS1 TASOR TBATA TBC1D10B TBC1D13 TBC1D14 TBC1D15 TBC1D22A TBC1D26 TBC1D29P TBC1D3 TBC1D31
TBC1D32 TBC1D3B TBC1D3F TBC1D4 TBC1D5 TBC1D7 TBCCD1 TBCD TBCE TBK1 TBL2 TBPL1 TBX1 TBX21 TC2N TCF4 TCP10L TCP10L2 TCP10L3 TCP11 TCTN1 TCTN2 TCTN3 TDRD1 TDRD10
TDRD12 TDRD3 TDRD5 TDRD6 TDRD7 TDRD9 TDRP TEAD2 TECPR1 TEKT1 TEKT2 TEKT3 TEKT4 TEKT5 TEKTL1 TELO2 TENT4B TENT5A TEPSIN TERB1 TERF2IP TESK2 TESMIN TEX10 TEX101
TEX11 TEX12 TEX13A TEX14 TEX15 TEX19 TEX2 TEX28 TEX28P2 TEX35 TFAP2A TFCP2 TFDP2 TFG TFIP11 TGFB1I1 TGIF2LX TGIF2LY THAP3 THAP6 THAP8 THBS1 THBS2 THEM6 THEMIS2
THOC2 THOC6 THOC7 THOP1 THPO THRA THRB THUMPD3 TIAM2 TICAM1 TICRR TIGD1 TIGD4 TIMCC TIMM17A TIMM23 TIMM8B TINF2 TIPARP TJAP1 TJP2 TJP3 TK2 TKTL1 TKTL2
TLCD3B TLCD4 TLCD5 TLE3 TLE4 TLE5 TLK1 TLK2 TLR3 TLR7 TM2D1 TM2D2 TM4SF19 TMBIM6 TMC1 TMC2 TMC5 TMCO5A TMED5 TMEM106A TMEM117 TMEM123 TMEM127 TMEM132B TMEM132C
TMEM135 TMEM161B TMEM163 TMEM167A TMEM167B TMEM18 TMEM184B TMEM184C TMEM185A TMEM209 TMEM215 TMEM217 TMEM220 TMEM234 TMEM245 TMEM25 TMEM266 TMEM270 TMEM31 TMEM38B TMEM42 TMEM63B TMEM63C TMEM64 TMEM67
TMEM78 TMEM87A TMEM87B TMEM9 TMEM97 TMLHE TMOD3 TMPPE TMPRSS12 TMPRSS2 TMPRSS7 TMTC1 TMTC3 TMTC4 TMX1 TMX4 TNFAIP3 TNFRSF1A TNFRSF8 TNFSF4 TNKS TNKS2 TNP1 TNRC6B TNS2
TOLLIP TOM1L2 TOMM40 TOP1MT TOP3A TOPAZ1 TOPBP1 TP53BP2 TP53I11 TP53I13 TP53INP2 TP53TG3 TP53TG3B TP53TG5 TP73 TPCN2 TPGS2 TPK1 TPM4 TPP2 TPRKB TPRX1 TPTE TPTE2 TPX2
TRAF5 TRAF6 TRAPPC11 TRAPPC8 TRAPPC9 TREX1 TRIM10 TRIM11 TRIM14 TRIM17 TRIM22 TRIM24 TRIM27 TRIM34 TRIM36 TRIM37 TRIM39 TRIM39-RPP21 TRIM42 TRIM45 TRIM49 TRIM6 TRIM6-TRIM34 TRIM60 TRIM61
TRIM68 TRIM69 TRIML1 TRIML2 TRMT10A TRMT10B TRMT1L TRMT2B TRMT44 TRMT61A TRPC6 TRPV1 TRUB1 TRUB2 TSACC TSC1 TSC22D1 TSEN15 TSEN2 TSGA10 TSHZ2 TSHZ3 TSLP TSNAX TSPAN1
TSPAN12 TSPAN4 TSPAN5 TSPY1 TSPY10 TSPY3 TSPYL1 TSPYL2 TSPYL4 TSPYL5 TSPYL6 TSR1 TSSK1B TSSK2 TSSK3 TSSK4 TTBK1 TTBK2 TTC17 TTC21B TTC28 TTC3 TTC7A TTC8 TTI1
TTK TTLL1 TTLL10 TTLL2 TTLL4 TTLL5 TTLL7 TTLL9 TUBA3C TUBA3D TUBA3E TUBE1 TUBG1 TUBGCP3 TUBGCP4 TUBGCP5 TULP2 TVP23C TWF1 TWF2 TWSG1 TXNDC11 TXNDC15 TXNDC16 TXNDC2
TXNDC9 TXNRD1 TXNRD2 TYRO3 TYW1 TYW3 UAP1 UBA2 UBAP1 UBAP2 UBE2D2 UBE2D3 UBE2L3 UBE2R2 UBE3A UBE3D UBE4B UBL3 UBL4B UBN2 UBR2 UBR3 UBR7 UBTF UBXN11
UBXN7 UBXN8 UEVLD UFL1 UFSP1 UGCG UGGT2 UGT3A1 UGT8 UHMK1 UHRF1 UHRF2 UIMC1 ULBP1 ULBP3 ULK2 ULK3 ULK4 UMODL1 UNC119 UNC45A UNC50 UNC5B UNC79 UNC80
UNK UPF2 UQCC1 URI1 USF1 USO1 USP1 USP12 USP13 USP16 USP19 USP2 USP21 USP26 USP32 USP34 USP36 USP37 USP38 USP40 USP43 USP44 USP46 USP47 USP6NL
USP7 USP8 USP9X USP9Y USPL1 UTP15 VAMP2 VARS1 VARS2 VASH2 VAX2 VCPIP1 VCPKMT VEZT VIM VIRMA VMA21 VPREB3 VPS13A VPS26A VPS35 VPS35L VPS36 VPS39 VPS41
VPS4B VPS50 VPS54 VPS8 VRK2 VRK3 VSIG1 VSIG10 VSNL1 VWA5B1 VWCE VWDE WAC WARS1 WASF1 WASF2 WASHC2C WASHC3 WASHC4 WBP2NL WBP4 WDR13 WDR26 WDR35 WDR41
WDR44 WDR45 WDR47 WDR48 WDR6 WDR62 WDR74 WDR75 WDR93 WDSUB1 WEE1 WFDC11 WFIKKN1 WHRN WIPF2 WIPI1 WIPI2 WNT1 WNT2 WSCD2 WT1 WWP1 WWP2 XAF1 XIRP2
XK XKR3 XKR9 XPC XPNPEP3 XPO1 XPO5 XPO6 XPO7 XPR1 XRCC2 XRN1 XRN2 XRRA1 XYLB YOD1 YPEL1 YTHDF1 YTHDF2 YTHDF3 YWHAZ YY1AP1 ZAN ZBBX ZBED1
ZBTB10 ZBTB14 ZBTB17 ZBTB21 ZBTB26 ZBTB32 ZBTB33 ZBTB35 ZBTB37 ZBTB39 ZBTB44 ZBTB47 ZBTB6 ZBTB8B ZC2HC1C ZC3H13 ZC3H14 ZC3H18 ZC4H2 ZCCHC13 ZCCHC14 ZCCHC17 ZCCHC4 ZCCHC8 ZCWPW1
ZDHHC12 ZDHHC13 ZDHHC15 ZDHHC17 ZDHHC19 ZDHHC20 ZDHHC21 ZDHHC23 ZDHHC3 ZDHHC4 ZDHHC7 ZDHHC9 ZER1 ZFAND4 ZFP28 ZFP42 ZFP64 ZFP69 ZFP82 ZFP90 ZFP91 ZFR ZFX ZFY ZFYVE27
ZFYVE9 ZGRF1 ZHX3 ZKSCAN3 ZKSCAN7 ZKSCAN8 ZMAT2 ZMPSTE24 ZMYM2 ZMYM6 ZMYND10 ZMYND12 ZMYND15 ZMYND8 ZNF10 ZNF100 ZNF106 ZNF107 ZNF133 ZNF135 ZNF140 ZNF160 ZNF165 ZNF169 ZNF177
ZNF181 ZNF182 ZNF184 ZNF19 ZNF202 ZNF219 ZNF221 ZNF223 ZNF227 ZNF233 ZNF24 ZNF25 ZNF253 ZNF254 ZNF257 ZNF264 ZNF266 ZNF267 ZNF275 ZNF28 ZNF280C ZNF284 ZNF3 ZNF300 ZNF302
ZNF318 ZNF324B ZNF326 ZNF329 ZNF331 ZNF333 ZNF334 ZNF335 ZNF345 ZNF346 ZNF347 ZNF382 ZNF383 ZNF384 ZNF385B ZNF395 ZNF398 ZNF407 ZNF415 ZNF419 ZNF420 ZNF431 ZNF433 ZNF436 ZNF439
ZNF443 ZNF451 ZNF454 ZNF473 ZNF474 ZNF479 ZNF480 ZNF487 ZNF490 ZNF497 ZNF501 ZNF502 ZNF507 ZNF510 ZNF511 ZNF512 ZNF512B ZNF513 ZNF518B ZNF532 ZNF541 ZNF543 ZNF546 ZNF547 ZNF548
ZNF549 ZNF550 ZNF551 ZNF554 ZNF555 ZNF559 ZNF560 ZNF564 ZNF565 ZNF568 ZNF571 ZNF574 ZNF575 ZNF582 ZNF586 ZNF587 ZNF595 ZNF596 ZNF599 ZNF606 ZNF607 ZNF608 ZNF610 ZNF611 ZNF618
ZNF626 ZNF627 ZNF638 ZNF649 ZNF652 ZNF653 ZNF658 ZNF667 ZNF669 ZNF670 ZNF672 ZNF676 ZNF677 ZNF678 ZNF679 ZNF680 ZNF683 ZNF687 ZNF688 ZNF689 ZNF692 ZNF700 ZNF701 ZNF704 ZNF705A
ZNF709 ZNF711 ZNF714 ZNF716 ZNF724 ZNF726 ZNF730 ZNF732 ZNF736 ZNF738 ZNF746 ZNF75A ZNF77 ZNF772 ZNF778 ZNF782 ZNF784 ZNF785 ZNF791 ZNF8 ZNF816 ZNF835 ZNF839 ZNF84 ZNF841
ZNF843 ZNF846 ZNF92 ZNG1C ZNG1E ZNHIT6 ZNRF1 ZNRF4 ZPBP ZPBP2 ZPLD1 ZRANB1 ZRANB3 ZSCAN10 ZSCAN18 ZSCAN2 ZSCAN29 ZSCAN31 ZSCAN5A ZSWIM2 ZSWIM3 ZWILCH ZXDC ZZEF1
